# saquinavir

Organism: Homo sapiens
Source: DrugCentral

Targets (13):
- HTR1A (5-hydroxytryptamine receptor 1A): pKi 5.612; gpcr
- OPRD1 (opioid receptor delta 1): pKi 5.003; gpcr
- OPRK1 (opioid receptor kappa 1): pKi 5.556; gpcr
- ABCB1 (ATP binding cassette subfamily B member 1): pIC50 4.921; transporter
- ABCC1 (ATP binding cassette subfamily C member 1 (ABCC1 blood group)): transporter
- CYP3A4 (cytochrome P450 family 3 subfamily A member 4): pIC50 5.824; enzyme
- AVPR1A (arginine vasopressin receptor 1A): pKi 5.153; gpcr
- TACR2 (tachykinin receptor 2): pKi 5.684; gpcr
- ABCC2 (ATP binding cassette subfamily C member 2): pIC50 4.699; transporter
- OPRM1 (opioid receptor mu 1): pKi 5.408; gpcr
- SLC6A3 (solute carrier family 6 member 3): pKi 4.555; transporter
- TBXAS1 (thromboxane A synthase 1): pIC50 5.661; enzyme
- DRD3 (dopamine receptor D3): pKi 5.282; gpcr
